Organism: Homo sapiens
Source: Rat Genome Database disease ontology annotations
Evidence codes: IAGP association of genotype and phenotype

Genes annotated directly (1):
- STK11 (serine/threonine kinase 11): IAGP from ClinVar PMID:26845104

Further genes annotated to more specific terms (17):
DMD, SLIT2, SERPINA10, TGFBR2, MEN1, ERRFI1, MUC3A, MAP2K2, GSTM1, ARID1A, PMP22, SYT13, SETD2, APC, MAP2K1, STAT5B, CHD6

Disease: small intestine cancer
An intestinal cancer that is located in the small intestine.
Identifier: DOID:10154
Synonyms: malignant small intestine neoplasm
Parent terms: is a intestinal cancer
Child terms with annotated genes: small intestine carcinoid neuroendocrine tumor (8); duodenum cancer (2); small intestine lymphoma (2); small intestine carcinoma (6)
